Organism: Homo sapiens
Source: Enrichr library Rummagene transcription factors
Set type: gene sets mined from supplementary tables of open-access papers
Resource: https://rummagene.com/

Genes (89):
- CCDC40 (coiled-coil domain 40 molecular ruler complex subunit)
- DERL3 (derlin 3)
- SLC25A34 (solute carrier family 25 member 34)
- NPY1R (neuropeptide Y receptor Y1)
- SLC25A21 (solute carrier family 25 member 21)
- GALNT9 (polypeptide N-acetylgalactosaminyltransferase 9)
- CRTAM (cytotoxic and regulatory T cell molecule)
- CELA1 (chymotrypsin like elastase 1)
- SSC4D (scavenger receptor cysteine rich family member with 4 domains)
- GREB1L (GREB1 like retinoic acid receptor coactivator)
- KANK1 (KN motif and ankyrin repeat domains 1)
- IRX2 (iroquois homeobox 2)
- CRH (corticotropin releasing hormone)
- NME8 (NME/NM23 family member 8)
- ZNF729 (zinc finger protein 729)
- DNAH9 (dynein axonemal heavy chain 9)
- RGS16 (regulator of G protein signaling 16)
- ANGPTL4 (angiopoietin like 4)
- FCGR2B (Fc gamma receptor IIb)
- ICOSLG (inducible T cell costimulator ligand)
- ADAMTS16 (ADAM metallopeptidase with thrombospondin type 1 motif 16)
- CILP (cartilage intermediate layer protein)
- PGGHG (protein-glucosylgalactosylhydroxylysine glucosidase)
- ZNF107 (zinc finger protein 107)
- CDH23 (cadherin related 23)
- COL19A1 (collagen type XIX alpha 1 chain)
- SAXO2 (stabilizer of axonemal microtubules 2)
- ZFHX2 (zinc finger homeobox 2)
- PDK4 (pyruvate dehydrogenase kinase 4)
- NOL4 (nucleolar protein 4)
- SIM1 (SIM bHLH transcription factor 1)
- CCDC141 (coiled-coil domain containing 141)
- CCDC62 (coiled-coil domain containing 62)
- OR4C45 (olfactory receptor family 4 subfamily C member 45 (gene/pseudogene))
- TTN (titin)
- ZNF208 (zinc finger protein 208)
- SPATS1 (spermatogenesis associated serine rich 1)
- ABTB3 (ankyrin repeat and BTB domain containing 3)
- PLPPR5 (phospholipid phosphatase related 5)
- ABCB9 (ATP binding cassette subfamily B member 9)
- TRPM5 (transient receptor potential cation channel subfamily M member 5)
- SFRP4 (secreted frizzled related protein 4)
- HAO1 (hydroxyacid oxidase 1)
- ZNF91 (zinc finger protein 91)
- ISX (intestine specific homeobox)
- SEZ6L (seizure related 6 homolog like)
- FCGR2A (Fc gamma receptor IIa)
- PLD1 (phospholipase D1)
- PLXNA4 (plexin A4)
- GCG (glucagon)
- AMIGO3 (adhesion molecule with Ig like domain 3)
- PCDHGA5 (protocadherin gamma subfamily A, 5)
- KCNC1 (potassium voltage-gated channel subfamily C member 1)
- DNAH12 (dynein axonemal heavy chain 12)
- DDIT4 (DNA damage inducible transcript 4)
- CLEC4D (C-type lectin domain family 4 member D)
- ZIK1 (zinc finger protein interacting with K protein 1)
- PHACTR3 (phosphatase and actin regulator 3)
- WFDC9 (WAP four-disulfide core domain 9)
- MAGEB4 (MAGE family member B4)
- FBXO31 (F-box protein 31)
- ST6GAL2 (ST6 beta-galactoside alpha-2,6-sialyltransferase 2)
- IRX1 (iroquois homeobox 1)
- MAGEB1 (MAGE family member B1)
- SULT6B1 (sulfotransferase family 6B member 1)
- PRSS50 (serine protease 50)
- SPAG17 (sperm associated antigen 17)
- DKK1 (dickkopf Wnt signaling pathway inhibitor 1)
- CCDC163 (CCDC163 homolog)
- CD180 (CD180 molecule)
- IL4R (interleukin 4 receptor)
- CDH18 (cadherin 18)
- CTNNA2 (catenin alpha 2)
- DUSP1 (dual specificity phosphatase 1)
- STX1B (syntaxin 1B)
- FCGR2C (Fc gamma receptor IIc (gene/pseudogene))
- ZNF99 (zinc finger protein 99)
- TMPRSS11E (transmembrane serine protease 11E)
- TSPEAR (thrombospondin type laminin G domain and EAR repeats)
- MAGEB2 (MAGE family member B2)
- TLE1 (TLE family member 1, transcriptional corepressor)
- BTBD8 (BTB domain containing 8)
- PATE2 (prostate and testis expressed 2)
- MPPED2 (metallophosphoesterase domain containing 2)
- BHLHA9 (basic helix-loop-helix family member a9)
- SLC45A2 (solute carrier family 45 member 2)
- SCIMP (SLP adaptor and CSK interacting membrane protein)
- EXOC5 (exocyst complex component 5)
- SYTL4 (synaptotagmin like 4)

Set: PMC7793767-Table 2.docx-1-Downregulated Genes In The Pancreas Of AA Vs Controls TEAD1
Study: PMC7793767
